Unresectable Hepatocellular Carcinoma
Homo sapiens, DisGeNET, all sources

UMLS: C1112459
Class: Neoplastic Process

Score below 0.1, mostly text-mined (14):
- ADAM17 (ADAM metallopeptidase domain 17)
- ALB (albumin)
- TP53 (tumor protein p53)
- VEGFA (vascular endothelial growth factor A)
- SMUG1 (single-strand-selective monofunctional uracil-DNA glycosylase 1)
- ABO (ABO, alpha 1-3-N-acetylgalactosaminyltransferase and alpha 1-3-galactosyltransferase)
- AFP (alpha fetoprotein)
- APEX1 (apurinic/apyrimidinic endodeoxyribonuclease 1)
- CXCL8 (C-X-C motif chemokine ligand 8)
- KDR (kinase insert domain receptor)
- EPCAM (epithelial cell adhesion molecule)
- TGFBR1 (transforming growth factor beta receptor 1)
- TNF (tumor necrosis factor)
- GALNT14 (polypeptide N-acetylgalactosaminyltransferase 14)
